# protein neddylation (GO:0045116)

Organism: Mus musculus
Source: miEAA, GO Annotations indirect mature

microRNAs (15):
- mmu-miR-26a-5p
- mmu-miR-301b-3p
- mmu-miR-3065-5p
- mmu-miR-3069-5p
- mmu-miR-3089-5p
- mmu-miR-362-5p
- mmu-miR-3964
- mmu-miR-466i-3p
- mmu-miR-484
- mmu-miR-5101
- mmu-miR-5134-5p
- mmu-miR-543-3p
- mmu-miR-544-3p
- mmu-miR-743a-3p
- mmu-miR-743b-3p
